1-alkyl-2-acetylglycerophosphocholine esterase activity
Homo sapiens, Harmonizome dataset GO Molecular Function Annotations 2023

Catalysis of the reaction: 2-acetyl-1-alkyl-sn-glycero-3-phosphocholine + H2O = 1-alkyl-sn-glycero-3-phosphocholine + acetate. (Gene Ontology, GO_0003847)

Link: http://amigo.geneontology.org/amigo/term/GO:0003847
Set type: molecular function
Association: gene-molecular function associations from curated gene annotations
Measurement: association by literature curation

Genes (7):
PLA2G10, PAFAH1B2, PLA2G7, LCAT, PLA2G6, PAFAH1B3, PAFAH2
